microRNA set: GUGCCUA
Species: Mus musculus
Database: miEAA, miRBase Seed family mature

microRNAs (1):
- mmu-miR-1271-3p
